microRNA set: GO0006646 phosphatidylethanolamine biosynthetic process
Species: Mus musculus
Database: miEAA, miRWalk GO mature

microRNAs (7):
- mmu-miR-15a-5p
- mmu-miR-17-5p
- mmu-miR-19b-3p
- mmu-miR-26a-5p
- mmu-miR-301b-3p
- mmu-miR-34b-5p
- mmu-miR-362-5p
